# ada2/gcn5/ada3 transcription activator complex

Organism: Homo sapiens
Source: Harmonizome dataset COMPARTMENTS Curated Protein Localization Evidence Scores
Set type: cellular component
Association: protein-cellular component associations by integrating evidence from manual literature curation
Measurement: association by literature curation

A multiprotein complex that possesses histone acetyltransferase and is involved in regulation of transcription. Contains either GCN5 or PCAF in a mutually exclusive manner. The budding yeast complex includes Gcn5p, two proteins of the Ada family, and two TBP-associate proteins (TAFs); analogous complexes in other species have analogous compositions, and usually contain homologs of the yeast proteins. Both ATAC- or SAGA (see GO:0000124, SAGA complex) are involved in the acetylation of histone H3K9 and K14 residues. (Gene Ontology, GO_0005671)

Genes (13):
WDR5, SGF29, KAT14, DR1, POLE4, MAP3K7, KAT2A, KAT2B, POLE3, YEATS2, TADA3, MBIP, ZZZ3
